Organism: Sus scrofa
Source: Gene Ontology annotations
Aspect: biological process
Evidence codes: IEA electronic annotation

Genes annotated directly: involved in, IEA (6):
MORC2, MPHOSPH8, PPHLN1, SETDB1, SMYD5, TNRC18

Further genes annotated to more specific terms (11):
C6H19orf84, DDX4, DNMT3A, DNMT3L, FKBP6, PIWIL1, PIWIL2, SPOCD1, TDRD1, TDRD5, TDRD9

GO term: transposable element silencing by heterochromatin formation
A transposable element silencing mechanism involving heterochromatin assembly. Heterochromatin is a chromatin conformation that is refractory to transcription.
Identifier: GO:0141005
Parent terms: is a transposable element silencing; is a constitutive heterochromatin formation
Child terms with annotated genes: transposable element silencing by piRNA-mediated heterochromatin formation (3); transposable element silencing by piRNA-mediated DNA methylation (10)
